mtnr1a
Homo sapiens, Harmonizome dataset GeneRIF Biological Term Annotations

melatonin receptor 1A. This gene encodes one of two high affinity forms of a receptor for melatonin, the primary hormone secreted by the pineal gland. This receptor is a G-protein coupled, 7-transmembrane receptor that is responsible for melatonin effects on mammalian circadian rhythm and reproductive alterations affected by day length. The receptor is an integral membrane protein that is readily detectable and localized to two specific regions of the brain. The hypothalamic suprachiasmatic nucleus appears to be involved in circadian rhythm while the hypophysial pars tuberalis may be responsible for the reproductive effects of melatonin. [provided by RefSeq, Jul 2008] (NCBI Entrez Gene Database, 4543)

Set type: biological term
Association: gene-biological term associations from literature-supported statements describing functions of genes
Measurement: association by literature curation

Genes (3):
ASMT MTNR1B MTNR1A
